Organism: Homo sapiens
Source: Harmonizome dataset HuGE Navigator Gene-Phenotype Associations
Set type: phenotype
Association: gene-phenotype associations by automated GWAS curation
Measurement: genetic association by text-mining

Genes (14):
HLA-DRB1, TMC6, OGG1, HLA-DQA1, GSTT1, CYP2E1, CYP2D6, KLRK1, NAT2, NR1I2, GSTM1, HLA-DQB1, XRCC1, TP53

Set: Respiratory Tract Neoplasms
